# GO0043123 positive regulation of i kappab kinase nf kappab cascade

Organism: Homo sapiens
Source: miEAA, miRWalk GO mature

microRNAs (145):
hsa-miR-103a-3p, hsa-miR-26b-5p, hsa-miR-320c, hsa-miR-222-3p, hsa-miR-92b-3p, hsa-miR-378a-3p, hsa-miR-532-3p, hsa-miR-218-5p, hsa-miR-34a-5p, hsa-let-7d-5p, hsa-miR-181b-5p, hsa-miR-191-5p, hsa-miR-146a-5p, hsa-miR-15a-5p, hsa-let-7e-5p, hsa-miR-335-5p, hsa-miR-30a-5p, hsa-miR-1296-5p, hsa-miR-130b-3p, hsa-miR-106a-5p, hsa-miR-126-3p, hsa-miR-324-5p, hsa-miR-31-3p, hsa-miR-769-3p, hsa-miR-342-3p,
hsa-miR-16-5p, hsa-miR-23b-3p, hsa-miR-192-5p, hsa-miR-200c-3p, hsa-miR-340-5p, hsa-miR-30e-5p, hsa-miR-877-5p, hsa-let-7i-5p, hsa-miR-17-5p, hsa-miR-372-3p, hsa-miR-590-3p, hsa-miR-24-3p, hsa-miR-125a-5p, hsa-miR-155-5p, hsa-miR-26a-5p, hsa-miR-9-5p, hsa-miR-33a-5p, hsa-miR-125a-3p, hsa-miR-146b-5p, hsa-miR-330-5p, hsa-let-7f-5p, hsa-miR-375-3p, hsa-let-7c-5p, hsa-miR-199a-5p, hsa-miR-195-5p,
hsa-miR-423-3p, hsa-miR-20a-5p, hsa-miR-30c-5p, hsa-miR-200a-3p, hsa-miR-324-3p, hsa-miR-320b, hsa-let-7b-5p, hsa-miR-18a-3p, hsa-miR-1307-3p, hsa-miR-193b-3p, hsa-miR-136-5p, hsa-miR-196a-5p, hsa-miR-7-5p, hsa-miR-374b-5p, hsa-miR-320a-3p, hsa-miR-106b-5p, hsa-miR-940, hsa-miR-1914-5p, hsa-miR-29a-3p, hsa-miR-19b-1-5p, hsa-miR-19a-3p, hsa-miR-206, hsa-miR-455-3p, hsa-mir-31, hsa-miR-214-3p,
hsa-miR-29b-3p, hsa-miR-328-3p, hsa-miR-99b-3p, hsa-miR-148b-3p, hsa-miR-93-3p, hsa-miR-15b-5p, hsa-let-7i, hsa-miR-302b-3p, hsa-miR-331-3p, hsa-miR-132-3p, hsa-miR-185-5p, hsa-miR-373-3p, hsa-miR-421, hsa-miR-23a-3p, hsa-miR-133a-3p, hsa-miR-877-3p, hsa-miR-96-5p, hsa-miR-1226-3p, hsa-miR-760, hsa-miR-186-5p, hsa-miR-223-3p, hsa-miR-1224-5p, hsa-miR-151a-3p, hsa-miR-98-5p, hsa-miR-486-5p,
hsa-miR-205-5p, hsa-miR-181a-5p, hsa-miR-31-5p, hsa-miR-149-5p, hsa-miR-1-3p, hsa-miR-151a-5p, hsa-miR-196b-5p, hsa-miR-204-5p, hsa-miR-145-5p, hsa-miR-148a-3p, hsa-miR-215-5p, hsa-miR-138-5p, hsa-miR-484, hsa-miR-148b-5p, hsa-miR-122-5p, hsa-miR-101-3p, hsa-miR-18a-5p, hsa-miR-92a-1-5p, hsa-miR-27a-3p, hsa-miR-93-5p, hsa-let-7a-5p, hsa-miR-10a-5p, hsa-miR-30b-5p, hsa-miR-92a-3p, hsa-miR-124-3p,
hsa-miR-615-3p, hsa-miR-346, hsa-miR-744-5p, hsa-miR-221-3p, hsa-miR-296-5p, hsa-miR-1287-5p, hsa-miR-203a-3p, hsa-miR-505-5p, hsa-miR-1226-5p, hsa-miR-142-3p, hsa-miR-224-5p, hsa-miR-100-5p, hsa-miR-296-3p, hsa-miR-128-3p, hsa-miR-21-5p, hsa-miR-139-3p, hsa-miR-99a-5p, hsa-miR-377-3p, hsa-miR-19b-3p, hsa-miR-512-3p
